Organism: Homo sapiens
Source: Harmonizome dataset ENCODE Transcription Factor Binding Site Profiles (part 2 of 3)
Set type: transcription factor binding site profile
Association: gene-transcription factor binding site profile associations by binding of transcription factor near transcription start site of gene in cell line
Measurement: transcription factor DNA-binding by ChIP-seq

Genes, continued:
H2BC9 H3-3A H3C2 H3C6 H3C7 H3P6 H4C16 H6PD HAAO HABP4 HACD1 HACE1 HACL2 HAGH HAND1 HAP1 HAPLN1 HAPLN4 HAPSTR1 HAR1A HAR1B HARBI1 HARS1 HARS2 HAS2
HAS2-AS1 HAS3 HAUS3 HAUS4 HAUS6 HAUS8 HAX1 HBA1 HBA2 HBEGF HBM HBQ1 HBZ HCFC1R1 HCFC2 HCG4 HCLS1 HCN1 HCN2 HCST HDAC10 HDAC2 HDAC5 HDAC7 HDAC9
HDDC3 HDGF HDGFL3 HDHD2 HDHD3 HDHD5-AS1 HDIP1 HDLBP HEATR1 HEATR5A HEATR5B HECA HECTD1 HECTD2 HECTD3 HECW2 HELT HELZ HEMK2 HEPN1 HERC4 HERC5 HES2 HES3 HES4
HES5 HES7 HEXIM1 HEXIM2 HEY1 HEY2 HEYL HFE HFM1 HGS HGSNAT HHAT HHEX HHIP HHIPL1 HIBADH HIBCH HIC1 HID1 HIF1A HILPDA HINFP HINT1 HIP1 HIPK1
HIPK2 HIPK3 HIVEP1 HIVEP2 HIVEP3 HK2 HK3 HLA-H HLA-L HLCS HMBOX1 HMCN1 HMG20A HMGA1 HMGA2 HMGB2 HMGCR HMGCS1 HMGN1 HMGN2 HMGN3 HMGXB4 HMMR HMOX2 HNRNPA1L2
HNRNPA2B1 HNRNPD HNRNPDL HNRNPH1 HNRNPL HNRNPLL HNRNPM HNRNPR HNRNPU HNRNPUL1 HNRNPUL2 HNRNPUL2-BSCL2 HOATZ HOMER1 HOMER2 HOMEZ HOOK1 HOOK2 HOOK3 HOPX HOXD8 HP1BP3 HPCA HPCAL1 HPD
HPGD HPS3 HPS6 HPSE HPSE2 HPVC1 HR HRAS HRH2 HRH3 HRK HS2ST1 HS3ST1 HS3ST3A1 HS3ST3B1 HS3ST4 HS3ST6 HS6ST1 HSCB HSD11B1L HSD17B14 HSD52 HSDL2 HSF4 HSP90AA1
HSPA12A HSPA14 HSPA4L HSPA6 HSPA8 HSPA9 HSPB1 HSPB6 HSPBAP1 HSPD1 HSPE1 HSPE1-MOB4 HSPG2 HTATSF1 HTR1A HTR1B HTR1E HTR2A HTR2C HTR6 HTRA1 HTRA3 HTRA4 HUNK HUS1
HUWE1 HYAL3 HYMAI HYOU1 IAH1 IARS1 IBA57 IBTK ICA1L ICAM1 ICAM5 ICE2 ICOSLG ID1 ID4 IDE IDH1 IDH3A IDI1 IDS IDUA IER2 IER3 IFFO1 IFFO2
IFI27L1 IFI30 IFIT5 IFITM10 IFITM5 IFNAR1 IFNAR2 IFNGR2 IFNK IFRD2 IFT122 IFT140 IFT20 IFT25 IFT46 IFT54 IFT56 IFT74 IGDCC3 IGDCC4 IGF1R IGF2-AS IGF2BP1 IGF2BP2 IGF2BP3
IGFBP1 IGFBP2 IGFBP3 IGFBP6 IGFBP7 IGSF10 IGSF8 IGSF9 IHH IKBIP IKZF2 IKZF3 IKZF5 IL10RA IL10RB IL12A IL12B IL12RB2 IL13 IL13RA1 IL15 IL15RA IL16 IL17D IL17RA
IL17RC IL17RD IL1RAP IL1RAPL1 IL1RAPL2 IL20 IL20RA IL27 IL27RA IL4I1 IL6R IL6ST IL7 ILDR1 ILDR2 ILK IMMT IMP3 IMP4 IMPA2 IMPDH1 INA INAFM1 INAVA INCA1
ING1 ING2 ING5 INHA INHBA INHBB INKA1 INO80B INO80B-WBP1 INO80C INPP1 INPP4A INPP4B INPP5A INPP5E INPP5F INPP5K INPPL1 INSIG2 INSL4 INSM1 INSM2 INSR INSRR INSYN1
INTS13 INTS15 INTS4 INTS4P1 INTS5 INTS7 INTS8 INTS9 INVS IPO11 IPO4 IQCC IQCH IQCK IQGAP2 IQSEC2 IRAK3 IRAK4 IREB2 IRF1 IRF2 IRF2BP1 IRF2BPL IRS1 IRS2
IRS4 IRX1 IRX2 IRX2-DT IRX3 ISG20L2 ISL1 ISM1 ISM2 ISOC1 IST1 ISY1 ISY1-RAB43 ISYNA1 ITGA1 ITGA2 ITGA3 ITGA4 ITGA6 ITGA8 ITGAV ITGB3 ITGB3BP ITGB8 ITIH5
ITM2B ITM2C ITPKA ITPKB ITPR2 ITPRID2 ITPRIPL2 ITSN1 ITSN2 IVNS1ABP IZUMO4 JADE1 JAG1 JAG2 JAGN1 JAK1 JAK2 JAKMIP1 JARID2 JCAD JDP2 JHY JKAMP JMJD1C JMJD8
JMY JOSD2 JPH1 JPH3 JPH4 JUNB JUND KANK1 KANK2 KANK3 KANK4 KANSL1L KANSL2 KANSL3 KARS1 KAT2B KAT6A KAT6B KAT7 KAT8 KBTBD11 KBTBD2 KBTBD3 KBTBD8 KCNA1
KCNA3 KCNA4 KCNA5 KCNA6 KCNA7 KCNAB2 KCNAB3 KCNB2 KCNC4 KCND1 KCND2 KCNE3 KCNF1 KCNG3 KCNH1 KCNH3 KCNH4 KCNH8 KCNIP4 KCNJ12 KCNJ2 KCNJ3 KCNJ5 KCNK10 KCNK15
KCNK4 KCNK5 KCNK9 KCNMA1 KCNMB4 KCNN1 KCNN2 KCNN3 KCNQ1DN KCNQ1OT1 KCNQ4 KCNQ5 KCNS2 KCNS3 KCNT1 KCNT2 KCNV1 KCP KCTD11 KCTD12 KCTD14 KCTD15 KCTD18 KCTD19 KCTD2
KCTD20 KCTD3 KCTD8 KDELR2 KDM1A KDM1B KDM2A KDM4C KDM5A KDM5B KDM6B KDM7A KDSR KEAP1 KGD4 KHDRBS1 KHDRBS2 KHK KIAA0040 KIAA0319 KIAA0513 KIAA0586 KIAA0825 KIAA0930 KIAA1143
KIAA1191 KIAA1217 KIAA1328 KIAA1549 KIAA1586 KIAA1671 KIAA1958 KIF13A KIF14 KIF15 KIF18B KIF19 KIF1A KIF1B KIF1C KIF20A KIF20B KIF21A KIF21B KIF22 KIF24 KIF26A KIF26B KIF2A KIF2C
KIF5A KIF5C KIF7 KIF9 KIFBP KIFC3 KIRREL2 KIRREL3 KIRREL3-AS3 KISS1R KIT KITLG KL KLC3 KLF1 KLF10 KLF12 KLF13 KLF14 KLF15 KLF2 KLF3 KLF4 KLF5 KLF7
KLF8 KLF9 KLHDC1 KLHDC3 KLHL1 KLHL13 KLHL14 KLHL15 KLHL17 KLHL18 KLHL21 KLHL22 KLHL23 KLHL24 KLHL27 KLHL30 KLHL32 KLHL33 KLHL35 KLHL36 KLHL42 KLHL7 KLK10 KLLN KLRG2
KMT2A KMT2C KMT2D KMT5B KNOP1 KPNA3 KPNA4 KPNA5 KPNB1 KRABD3 KREMEN1 KREMEN2 KRI1 KRT42P KRT7 KRT9 KRTAP10-12 KRTAP12-4 KRTAP19-8 KRTAP20-1 KRTAP21-1 KRTAP22-1 KRTAP24-1 KRTAP25-1 KRTAP6-1
KRTCAP2 KRTDAP KSR2 KXD1 KY KYAT3 L2HGDH L3HYPDH L3MBTL1 L3MBTL3 L3MBTL4 LACC1 LAD1 LAG3 LAMA1 LAMA2 LAMA3 LAMA4 LAMB1 LAMB2 LAMP1 LAMP3 LAMP5 LAMTOR2 LAMTOR5
LANCL2 LANCL3 LAPTM4B LARP1B LARS1 LASP1 LATS2 LAYN LBR LBX1 LCA5 LCA5L LCLAT1 LCMT2 LCN10 LCN12 LCN2 LCNL1 LCOR LCORL LDAF1 LDB1 LDHA LDLR LDLRAD4
LEKR1 LEMD2 LENG8 LEPR LEPROT LEPROTL1 LETM1 LETM2 LGALS17A LGALS3 LGALS8-AS1 LGALSL LGI2 LGMN LGR4 LGR5 LGR6 LHCGR LHFPL2 LHFPL3 LHFPL6 LHFPL7 LHX1 LHX5 LIG1
LIG3 LIG4 LIMA1 LIMCH1 LIMD2 LIN28A LIN37 LIN52 LIN54 LIN9 LINC00092 LINC00112 LINC00114 LINC00115 LINC00159 LINC00189 LINC00229 LINC00235 LINC00273 LINC00323 LINC00470 LINC00471 LINC00472 LINC00473 LINC00475
LINC00479 LINC00485 LINC00523 LINC00526 LINC00596 LINC00612 LINC01011 LINC01547 LINC01551 LINC01599 LINC01816 LINC02381 LINC02389 LINC02716 LINC02870 LINC02897 LINC03040 LINC03042 LINGO1 LIPT1 LIPT2 LKAAEAR1 LLGL1 LLGL2 LMBR1L
LMBRD2 LMF1 LMF2 LMNA LMNB1 LMO1 LMO3 LMTK1 LMTK3 LMX1A LNPEP LNX2 LOC100128076 LOC100128239 LOC100129620 LOC100129931 LOC100130691 LOC100130899 LOC100130950 LOC100130992 LOC100131635 LOC100131655 LOC100131691 LOC100132146 LOC100132356
LOC100132891 LOC100133091 LOC100134368 LOC100270746 LOC100287042 LOC100288181 LOC100288748 LOC100288846 LOC100288974 LOC100289230 LOC100289495 LOC100289561 LOC100294362 LOC100335030 LOC100499484 LOC100499489 LOC100505622 LOC100505666 LOC100506083 LOC100506207 LOC100506368 LOC100506469 LOC100506746 LOC100506801 LOC100506804
LOC100507373 LOC100507557 LOC100507634 LOC100630918 LOC100630923 LOC113230 LOC143666 LOC145845 LOC146513 LOC149950 LOC153684 LOC158435 LOC256880 LOC283922 LOC284023 LOC284080 LOC284798 LOC284837 LOC285484 LOC285626 LOC286189 LOC286190 LOC339529 LOC339807 LOC339874
LOC344967 LOC374443 LOC375196 LOC389247 LOC389765 LOC392232 LOC401463 LOC440028 LOC440461 LOC440600 LOC442497 LOC554223 LOC643339 LOC643770 LOC643923 LOC644189 LOC644554 LOC645166 LOC646626 LOC646762 LOC646862 LOC646903 LOC648987 LOC652276 LOC653486
LOC728323 LOC728392 LOC728730 LOC728743 LOC728752 LOC729506 LOC729911 LOC729970 LOC730668 LOH12CR2 LONRF1 LONRF2 LONRF3 LORICRIN LOX LOXL2 LOXL3 LPAR1 LPAR3 LPCAT4 LPGAT1 LPL LPP LPP-AS2 LPXN
LRAT LRATD1 LRATD2 LRBA LRCH1 LRCH2 LRCH3 LRCH4 LRFN2 LRFN4 LRFN5 LRIG2 LRIG3 LRP11 LRP12 LRP1B LRP2 LRP4 LRP5 LRP5L LRP6 LRP8 LRPPRC LRR1 LRRC10B
LRRC14 LRRC2 LRRC20 LRRC24 LRRC26 LRRC27 LRRC36 LRRC38 LRRC42 LRRC45 LRRC4B LRRC4C LRRC56 LRRC58 LRRC59 LRRC71 LRRC73 LRRC75A LRRC8B LRRC8C LRRC8C-DT LRRC8D LRRCC1 LRRFIP2 LRRK1
LRRK2 LRRN4 LRRTM1 LRSAM1 LRWD1 LSAMP LSM14B LSM3 LSM4 LSM5 LSM7 LSR LSS LTAP1 LTBP1 LTK LTN1 LUC7L3 LURAP1 LUZP2 LVRN LY6H LYAR LYN LYPD6
LYPLA1 LYPLA2 LYPLAL1 LYSMD1 LYSMD2 LYST LZTR1 LZTS2 LZTS3 M6PR MAB21L1 MAB21L2 MACF1 MACIR MACO1 MACROD1 MACROD2 MACROH2A1 MACROH2A2 MAD1L1 MAD2L1 MADCAM1 MADD MAFA MAFK
MAGEE1 MAGEE2 MAGI1 MAGI2 MAGI2-AS3 MAGI3 MAIP1 MAK16 MAL2 MALSU1 MALT1 MAML3 MAN1A1 MAN1A2 MAN1C1 MAN2A2 MAN2C1 MANBA MANEAL MANSC1 MAOA MAP1B MAP2 MAP2K1 MAP2K5
MAP2K7 MAP3K1 MAP3K11 MAP3K12 MAP3K14 MAP3K15 MAP3K20 MAP3K3 MAP3K5 MAP3K7CL MAP3K8 MAP4K1 MAP4K3 MAP4K4 MAP4K5 MAP6D1 MAP7D1 MAP7D2 MAPDA MAPK1 MAPK14 MAPK4 MAPK6 MAPK8IP1 MAPK8IP2
MAPK8IP3 MAPKAPK5 MAPKAPK5-AS1 MAPKBP1 MAPRE1 MAPRE2 MARCHF1 MARCHF11 MARCHF3 MARCHF4 MARCHF6 MARCHF7 MARCHF8 MARCHF9 MARCKS MARK2 MASP1 MAST2 MAST4 MASTL MAT2A MATCAP1 MATN2 MATN4 MAVS
MAZ MB MB21D2 MBD3 MBD4 MBD5 MBLAC1 MBLAC2 MBNL1 MBNL3 MBOAT1 MBP MBTD1 MBTPS1 MC5R MCC MCCC1 MCEE MCF2L2 MCHR1 MCHR2 MCIDAS MCM10 MCM2 MCM3AP
MCM3AP-AS1 MCM4 MCM6 MCM7 MCM8 MCMBP MCOLN2 MCOLN3 MCTP1 MCUB MCUR1 MDC1 MDFI MDFIC MDGA1 MDGA2 MDH1 MDH2 MDK ME1 ME3 MEA1 MECOM MED12L MED13L
MED14 MED15 MED21 MED26 MED31 MEDAG MEF2D MEGF10 MEGF11 MEGF8 MEIOC MEIS1 MEIS2 MELTF MELTF-AS1 MEMO1 MEOX2 MEPCE MERTK MET METAP1 METAP1D METRN METRNL METTL1
METTL13 METTL21A METTL22 METTL25 METTL25B METTL5 METTL6 METTL8 MEX3B MEX3C MFAP3 MFAP3L MFSD1 MFSD11 MFSD12 MFSD2A MFSD6 MFSD8 MGA MGARP MGAT2 MGAT3 MGC16275 MGC45800 MGLL
MGME1 MGST2 MIA2 MICAL1 MICAL3 MICALL1 MICOS10 MICOS10-NBL1 MICOS13 MID2 MIDEAS MIDN MIEF2 MIF MIF4GD MIGA1 MIMS1 MINAR1 MINDY4 MINK1 MIOS MIPEP MIPOL1 MIR1-1HG MIR1181
MIR1225 MIR1231 MIR124-1 MIR124-2 MIR124-3 MIR1258 MIR125A MIR1282 MIR129-2 MIR1306 MIR132 MIR1324 MIR137 MIR138-2 MIR141 MIR149 MIR152 MIR153-1 MIR1539 MIR17 MIR17HG MIR181C MIR181D MIR183 MIR18A
MIR1908 MIR191 MIR1915 MIR1915HG MIR193A MIR196B MIR19A MIR19B1 MIR200C MIR203A MIR203B MIR204 MIR20A MIR210 MIR210HG MIR212 MIR219A2 MIR219B MIR2277 MIR2278 MIR2682 MIR300 MIR3131 MIR3153 MIR3158-1
MIR3158-2 MIR3178 MIR3180-4 MIR3180-5 MIR3188 MIR3189 MIR3190 MIR3191 MIR3193 MIR3197 MIR31HG MIR320A MIR330 MIR345 MIR34B MIR34C MIR3613 MIR3618 MIR3621 MIR3622A MIR3622B MIR3650 MIR3651 MIR3660 MIR3677
MIR3678 MIR3684 MIR369 MIR376A1 MIR376A2 MIR376B MIR376C MIR378D1 MIR378D2 MIR3912 MIR3917 MIR3928 MIR3939 MIR409 MIR410 MIR412 MIR424 MIR425 MIR4257 MIR4258 MIR4277 MIR4281 MIR4304 MIR4322 MIR4323
MIR4423 MIR4434 MIR4442 MIR4461 MIR4469 MIR4470 MIR4479 MIR4488 MIR4489 MIR4492 MIR449C MIR4500HG MIR4505 MIR4519 MIR4521 MIR4522 MIR4523 MIR4530 MIR4534 MIR4535 MIR4632 MIR4634 MIR4638 MIR4645 MIR4674
MIR4683 MIR4689 MIR4692 MIR4707 MIR4733 MIR4734 MIR4741 MIR4754 MIR4757 MIR4764 MIR4785 MIR4787 MIR4792 MIR503 MIR541 MIR574 MIR600 MIR600HG MIR614 MIR630 MIR636 MIR648 MIR654 MIR656 MIR659
MIR663A MIR675 MIR760 MIR762 MIR9-1 MIR9-1HG MIR9-3 MIR92A1 MIR92B MIR933 MIR96 MIR99B MIRLET7E MIS18BP1 MISO1 MITD1 MIX23 MIXL1 MKI67 MKKS MKNK1 MKRN1 MKX MLC1 MLEC
MLF2 MLLT10 MLLT10P1 MLLT11 MLLT3 MLLT6 MLNR MLX MLXIP MLXIPL MMAA MMACHC MMD2 MME MMGT1 MMP11 MMP15 MMP16 MMP17 MMP25 MMP28 MND1 MNT MNX1 MOB3A
MOB3C MOB4 MOCOS MOGAT1 MOGAT3 MON2 MORC3 MORF4L2 MORN4 MOSPD1 MOV10 MOXD1 MPC1 MPC2 MPG MPHOSPH10 MPHOSPH6 MPHOSPH8 MPI MPND MPPE1 MPPED2 MPST MPV17L MPZL1
MRAP2 MRAS MRC2 MRE11 MRGBP MRGPRX1 MRI1 MRM3 MRNIP MROH6 MROH8 MRPL14 MRPL16 MRPL19 MRPL20 MRPL27 MRPL3 MRPL30 MRPL32 MRPL34 MRPL41 MRPL42 MRPL45 MRPL45P2 MRPL48
MRPL51 MRPL52 MRPL57 MRPS24 MRPS25 MRPS26 MRPS34 MRPS35 MRPS7 MRS2 MRTFA MRTFB MRTO4 MSANTD3 MSC MSH2 MSH6 MSI1 MSI2 MSL1 MSL2 MSMO1 MSRA MSRB3 MST1P2
MSTO2P MSX1 MSX2 MSX2P1 MT1DP MT1E MT1F MT1G MT1H MT1JP MT1L MT1M MT2A MTA2 MTA3 MTARC1 MTARC2 MTCL1 MTCL3 MTDH MTERF2 MTERF4 MTF1 MTF2 MTFMT
MTFP1 MTFR1L MTFR2 MTHFD1L MTHFD2L MTHFS MTIF2 MTIF3 MTMR6 MTMR7 MTMR9 MTMR9LP MTNAP1 MTNR1A MTNR1B MTOR MTPAP MTR MTRES1 MTRFR MTRNR2L1 MTRR MTSS2 MTURN MTUS1
MTX1 MUC1 MUC12 MUC17 MUM1 MUS81 MUSTN1 MVD MX2 MXD1 MXI1 MXRA7 MYB MYBL1 MYCBP2 MYCL MYF6 MYH11 MYL12A MYL12B MYL9 MYLK MYNN MYO15B MYO18A
MYO19 MYO1B MYO1C MYO1D MYO3A MYO5A MYO6 MYO7A MYO9B MYOC MYOCD MYOF MYORG MYPOP MYRF MYRIP MZT1 N4BP2 N4BP2L1 N4BP3 NAA15 NAA16 NAA30 NAA35 NAA80
NAAA NAB1 NAB2 NABP2 NACA NACC1 NACC2 NADK NADK2 NAGK NAGLU NAGPA NAGS NALF2 NAMPT NANP NANS NAPA NAPEPLD NAPRT NARS2 NAT10 NAT14 NAT16 NAXE
NBEA NBEAL2 NBL1 NBPF1 NBPF10 NBPF15 NBPF3 NBR1 NBR2 NCAM2 NCAPD2 NCAPD3 NCAPG NCAPG2 NCAPH2 NCBP1 NCBP2 NCCRP1 NCEH1 NCK1 NCKAP1 NCKAP5L NCLN NCOA2 NCOA5
NCOA6 NCOR1 NCOR2 NCR3LG1 NCS1 NDC1 NDEL1 NDFIP1 NDNF NDRG1 NDRG4 NDUFA12 NDUFAF3 NDUFAF4 NDUFAF5 NDUFAF7 NDUFB10 NDUFB11 NDUFB2 NDUFB6 NDUFC1 NDUFC2 NDUFC2-KCTD14 NDUFV2 NDUFV3
NEAT1 NECAB1 NECAB3 NECAP1 NECAP2 NECTIN1 NECTIN2 NECTIN3 NECTIN3-AS1 NEDD4L NEFM NEGR1 NEIL1 NEIL3 NEK7 NEK8 NELFA NELFB NELFCD NELL1 NEO1 NES NETO1 NETO2 NEURL2
NEURL3 NEUROD1 NEUROG1 NEUROG2 NEXMIF NEXN NF1 NF2 NFAM1 NFATC1 NFATC2IP NFATC3 NFE2L1 NFE2L2 NFIA NFIL3 NFIX NFKB2 NFKBIA NFKBIB NFKBID NFRKB NFXL1 NFYA NFYC
NGB NGFR NGLY1 NHEJ1 NHERF2 NHLRC1 NHSL1-AS1 NHSL2 NHSL3 NIBAN1 NICOL1 NID1 NID2 NIF3L1 NIM1K NIN NINJ1 NIPAL1 NIPAL2 NIPBL NIPSNAP3A NISCH NIT2 NKAIN1 NKAIN2
NKAIN3 NKAIN4 NKAP NKAPP1 NKD2 NKIRAS1 NKIRAS2 NKTR NKX1-2 NKX2-2 NKX2-4 NKX2-6 NKX2-8 NKX3-1 NKX6-1 NKX6-2 NLE1 NLGN1 NLGN3 NLGN4Y NLN NLRX1 NMB NMBR NME1
NME1-NME2 NME2 NME3 NME4 NME6 NME7 NMNAT2 NMRAL1 NMRK1 NMRK2 NMT2 NMU NOA1 NOCT NODAL NOG NOL11 NOL3 NOL4 NOL4L NOL7 NOL9 NOLC1 NOM1 NOP14
NOP2 NOP53 NOTCH1 NOTCH2NLA NOTO NOTUM NOVA1 NOXA1 NOXO1 NPAS1 NPAS3 NPAS4 NPAT NPB NPBWR1 NPFFR1 NPHP1 NPHP3 NPHP3-ACAD11 NPHP3-AS1 NPHP4 NPHS1 NPHS2 NPM1 NPM2
NPNT NPPA-AS1 NPPB NPPC NPR1 NPR3 NPRL2 NPTX1 NPTX2 NPTXR NPW NPY NPY1R NPY2R NPY5R NQO1 NQO2 NR0B1 NR1D1 NR1D2 NR1H3 NR2C1 NR2E1 NR3C2 NR4A2
NR5A1 NR5A2 NR6A1 NRADDP NRARP NRBF2 NRCAM NRF1 NRG1 NRG2 NRG3 NRG4 NRGN NRIP3 NRK NRP2 NRROS NRXN2 NSA2 NSD1 NSD2 NSD3 NSG1 NSMAF NSMCE2
NSMCE4A NSUN2 NSUN4 NSUN6 NSUN7 NT5C1A NT5C2 NT5C3A NT5DC1 NT5DC2 NT5E NT5M NTAN1 NTAQ1 NTF4 NTHL1 NTN1 NTN3 NTN4 NTNG1 NTNG2 NTRK1 NTSR1 NTSR2 NUBP1
NUBP2 NUCKS1 NUCLEOLIN NUDC NUDCD2 NUDT10 NUDT11 NUDT12 NUDT15 NUDT16 NUDT18 NUDT19 NUDT2 NUDT21 NUDT22 NUDT3 NUDT4 NUDT4B NUDT6 NUDT8 NUDT9 NUFIP1 NUFIP2 NUMB NUMBL
NUP133 NUP155 NUP188 NUP210 NUP214 NUP54 NUP58 NUP62 NUP62CL NUP85 NUP93 NUS1 NUSAP1 NUTF2 NXF1 NXNL2 NXPH1 NXPH2 NXT1 NYAP1 OARD1 OAS3 OBI1 OBSL1 OCEL1
OCIAD1 OCLN OCRL ODAD1 ODAD2 ODC1 ODR4 OFD1 OGDHL OGFOD1 OGFRL1 OGG1 OIP5 OLA1 OLFM2 OLFML2A OLFML2B OLIG3 ONECUT2 OPLAH OPN3 OPRD1 OPRK1 OPRL1 OPRM1
OPTN OR10P1 OR13G1 OR14I1 OR1A2 OR2A5 OR2AG1 OR2S2 OR2T1 OR51B5 OR52W1 OR56A1 OR56B1 OR56B4 OR5A1 OR6A2 OR9A4 ORC1 ORC4 ORC5 ORC6 ORMDL1 OSBP2 OSBPL10 OSBPL1A
OSBPL3 OSBPL5 OSBPL6 OSBPL7 OSER1 OSGEP OSGIN1 OSGIN2 OSMR OSR1 OSR2 OST4 OSTF1 OTOP1 OTOP2 OTOP3 OTP OTUD1 OTUD4 OTUD5 OTULIN OTULINL OTX2 OTX2-AS1 OVOL1
OVOL2 OXCT1 OXCT2 OXGR1 OXLD1 OXR1 OXSM OXSR1 OXT P2RX2 P2RY1 P2RY8 P3H1 P3H2 P3H3 P3H4 P4HA1 P4HA3 P4HB P4HTM PA2G4 PAAF1 PABIR2 PABPC1 PABPC1L
PABPC4 PACS1 PACS2 PACSIN2 PACSIN3 PADI2 PAFAH1B2 PAFAH1B3 PAFAH2 PAG1 PAGR1 PAICS PAIP1 PAIP2 PAIP2B PAK1 PAK2 PAK6-AS1 PALD1 PALM PALM2AKAP2 PALS1 PAM PAN3 PAN3-AS1
PANK1 PANK4 PAOX PAPOLA PAPPA PAPSS1 PAQR4 PAQR8 PARD3 PARD3B PARD6A PARD6B PARD6G PARK7 PARL PARM1 PARP1 PARP15 PARP2 PARP4 PARP6 PARP9 PARVA PATJ PATL1
PATL2 PATZ1 PAWR PAX1 PAXBP1 PAXBP1-AS1 PAXIP1 PBRM1 PBX3 PCBD2 PCBP1 PCBP1-AS1 PCCA PCDH1 PCDH10 PCDH17 PCDH19 PCDH20 PCDH8 PCDH9 PCDHAC1 PCDHAC2 PCDHB1 PCDHGC3 PCDHGC4
PCF11 PCGF1 PCGF2 PCGF5 PCLAF PCM1 PCMT1 PCMTD1 PCNA PCNA-AS1 PCNT PCNX1 PCNX4 PCOLCE PCOTH PCSK1 PCSK1N PCSK5 PCSK7 PCYOX1 PCYT1A PCYT2 PDCD11 PDCD2 PDCD5
PDCL3 PDE10A PDE1B PDE3A PDE3B PDE4A PDE4B PDE5A PDE8B PDE9A PDF PDGFA PDGFB PDGFC PDGFD PDGFRA PDGFRL PDHA1 PDHB PDIA4 PDIA6 PDIK1L PDK1 PDK2 PDLIM2
PDLIM4 PDLIM5 PDLIM7 PDP1 PDP2 PDPR PDS5A PDS5B PDSS1 PDSS2 PDX1 PDXDC1 PDXDC2P-NPIPB14P PDXP PDZD4 PDZD7 PDZD8 PDZRN4 PEA15 PEAK1 PEAK3 PEAR1 PEBP1 PELI2 PELI3
PELO PELP1 PENK PER1 PERP PEX11A PEX13 PEX26 PEX39 PFAS PFDN4 PFKFB3 PFKL PFKP PFN1 PFN2 PFN4 PGAM1 PGAM5 PGAP1 PGAP4 PGAP6 PGD PGF PGGHG
PGK1 PGM1 PGM2 PGM3 PGM5 PGM5P2 PGP PGR PHACTR4 PHB2 PHC3 PHETA1 PHF1 PHF10 PHF11 PHF13 PHF2 PHF21A PHF23 PHIP PHKA2 PHLDA2 PHLDA3 PHOSPHO1 PHOSPHO2
PHOSPHO2-KLHL23 PHOX2A PHOX2B PHPT1 PHRF1 PHTF1 PHTF2 PHYHIP PHYHIPL PI4K2A PI4K2B PI4KA PIANP PIAS2 PIAS4 PIBF1 PICALM PIEZO1 PIEZO2 PIF1 PIGC PIGF PIGG PIGL PIGO
PIGP PIGT PIGU PIGV PIGW PIGX PIGY PIGZ PIK3AP1 PIK3CA PIK3CD PIK3IP1 PIK3R1 PIK3R3 PIK3R5 PIKFYVE PIM1 PIM3 PIN4 PIP4K2B PIP4K2C PIP5K1A PIP5K1B PISD PITPNC1
PITPNM3 PITRM1 PITX1 PITX3 PJVK PKD1 PKD2 PKDREJ PKIA PKM PKMYT1 PKN1 PKN3 PKNOX1 PKP2 PKP4 PLA2G12A PLA2G7 PLA2R1 PLAA PLAAT5 PLAC4 PLAGL1 PLAGL2 PLAT
PLAU PLAUR PLBD1 PLCB4 PLCG1 PLCL2 PLCXD1 PLCXD2 PLCXD3 PLD1 PLD3 PLD5 PLEC PLEK2 PLEKHA1 PLEKHA2 PLEKHA3 PLEKHA5 PLEKHA8 PLEKHA8P1 PLEKHB2 PLEKHF2 PLEKHG1 PLEKHG2 PLEKHH3
PLEKHJ1 PLEKHN1 PLEKHO1 PLEKHO2 PLIN1 PLIN2 PLIN3 PLK1 PLK2 PLK3 PLK5 PLLP PLOD1 PLOD2 PLPBP PLPP1 PLPP2 PLPP4 PLPP5 PLPP6 PLPPR1 PLPPR4 PLPPR5 PLRG1 PLS1
PLS3 PLSCR4 PLXDC1 PLXDC2 PLXNA3 PLXND1 PM20D2 PMAIP1 PMM1 PMPCA PMS1 PMVK PNKD PNKP PNMA8B PNMT PNPLA2 PNPLA3 PNPLA5 PNPLA6 PNPLA7 PNPLA8 PNPT1 PNRC2 POC5
PODXL POFUT1 POFUT3 POFUT4 POGK POGLUT2 POGLUT3 POGZ POLA1 POLA2 POLD1 POLD2 POLD3 POLDIP3 POLE POLE3 POLE4 POLG POLH POLL POLM POLR1B POLR1C POLR1D POLR1E
POLR1G POLR2B POLR2D POLR2F POLR2G POLR2H POLR2J4 POLR2L POLR3D POLR3E POLR3G POLR3H POLR3K POM121 POM121L2 POMC POMP PON1 POP5 POP7 POPDC1 POPDC1-AS1 POPDC3 PORCN POT1
POU2F1 POU2F2 POU2F3 POU3F1 POU3F4 POU4F1 POU4F2 POU4F3 POU6F2 PP12613 PPARA PPARG PPAT PPBP PPCS PPDPF PPFIA1 PPFIA3 PPFIBP1 PPFIBP2 PPIA PPIC PPIE PPIH PPIL2
PPIL3 PPIL6 PPM1B PPM1H PPM1L PPM1M PPM1N PPP1CB PPP1CC PPP1R12C PPP1R13B PPP1R13L PPP1R14C PPP1R16B PPP1R1A PPP1R1B PPP1R26 PPP1R3E PPP1R3G PPP1R42 PPP1R9A PPP1R9B PPP2R2C PPP2R5A PPP3CA
PPP3CA-DT PPP3CC PPP3R1 PPP4R3A PPP6R2 PPRC1 PRADC1 PRC1 PRDM12 PRDM13 PRDM14 PRDM15 PRDM16 PRDM2 PRDM4 PRDM5 PRDX1 PRDX2 PRDX3 PRDX4 PRDX5 PRECSIT PRELID3A PREP PREPL
PREX1 PREX2 PRG3 PRICKLE1 PRICKLE3 PRICKLE4 PRIMA1 PRKAA2 PRKAB2 PRKACB PRKAG2 PRKAR1B PRKAR2A PRKCE PRKCG PRKCH PRKCZ PRKD1 PRKDC PRKRA PRKY PRLHR PRMT1 PRMT2 PRMT2IP

Gene list: SUZ12_H1-hESC_hg19_1
